Organism: Danio rerio
Source: FishEnrichr library GO Biological Process GeneRIF
Set type: genes linked to the term through PubMed papers that mention both

Genes (16):
- npnta (nephronectin a)
- wt1b (WT1 transcription factor b)
- nphs1 (NPHS1 adhesion molecule, nephrin)
- usp40 (ubiquitin specific peptidase 40)
- cd2ap (CD2 associated protein)
- vhl (von Hippel-Lindau tumor suppressor)
- tnksb (tankyrase, TRF1-interacting ankyrin-related ADP-ribose polymerase b)
- cdc42 (cell division cycle 42)
- elmo1 (engulfment and cell motility 1 (ced-12 homolog, C. elegans))
- apol1 (apolipoprotein L1)
- rac1a (Rac family small GTPase 1a)
- tnksa (tankyrase, TRF1-interacting ankyrin-related ADP-ribose polymerase a)
- brca2 (BRCA2 DNA repair associated)
- dre-mir-143-1 (microRNA 143-1)
- fat1a (FAT atypical cadherin 1a)
- wt1a (WT1 transcription factor a)

Gene list: glomerulus development (GO:0032835)
